Organism: Caenorhabditis elegans
Source: WormBase anatomy annotations

Genes expressed here (8):
- egl-18 (Putative transcription factor egl-18): WBPaper00004833
- elt-6 (Transcription factor elt-6): WBPaper00004833
- hcp-3 (Histone H3-like centromeric protein hcp-3): uncertain, WBPaper00005281
- myrf-2 (Myelin regulatory factor homolog 2, N-terminal): WBPaper00040986
- nhr-2 (Nuclear hormone receptor family member nhr-2): uncertain, WBPaper00002779
- nhr-23 (Nuclear hormone receptor family member nhr-23): WBPaper00040986
- ten-1 (EGF-like domain-containing protein;Teneurin-1;Tox-GHH domain-containing protein): WBPaper00025239
- zip-8 (bZIP transcription factor 8): WBPaper00040986

Genes expressed here: enriched, WBPaper00061340 (299):
Y75B8A.18, fbxc-40, emb-27, F48B9.8, B0432.8, hil-3, ceh-62, T28B8.1, ceh-30, ify-1, Y17G7B.21, W03H9.2, bath-44, sdz-14, C08F1.6, C39B5.2, C01A2.1, fezf-1, ces-1, F40G9.15, smc-4, sas-1, F35D2.3, unc-75, lipl-7,
fbxc-37, hmg-1.2, mnk-1, ndc-80, Y37A1A.4, Y119D3B.14, cec-4, F56A8.4, col-99, duxl-1, ZK524.4, ceh-27, fbxb-45, dgn-1, T02C1.1, C08F1.10, cnt-2, ssup-72, jmjd-3.2, fmi-1, inx-3, ced-3, F58H1.7, C24H12.2, K01A6.5,
thk-1, dog-1, Y52B11A.19, T26C12.3, Y48B6A.10, W04A8.3, gogo-1, usp-48, fbxb-41, his-60, F42A6.6, arrd-14, met-1, C24H12.1, Y18H1A.2, T11B7.2, gem-4, T22B7.4, smu-2, hil-2, inx-2, igcm-4, swsn-9, wars-1, F57G12.1,
T25E12.6, C46C11.4, C08B11.9, col-111, citk-2, Y50D4A.1, unc-6, rsa-2, T25B9.3, Y48G1C.8, nop-1, C43D7.8, his-34, rnr-2, K04G2.10, snrp-40.1, bra-1, smu-1, Y95D11A.3, R04A9.7, vang-1, ccep-135, pigt-1, srr-2, C06E1.1,
Y94H6A.3, fbxb-8, Y47G6A.32, flh-1, B0281.5, Y106G6D.1, hrpa-1, hcp-4, madd-2, vab-2, F55C9.3, cks-1, his-25, set-21, mnr-1, del-4, Y54F10AM.6, Y51H4A.1, fbxb-100, mrp-5, hex-2, ugt-50, Y47G6A.31, C40A11.2, C16B8.4,
egl-46, gsox-1, igcm-3, ced-8, col-118, fbxb-106, mob-2, fbxb-35, tba-1, fbxc-39, zipt-3, smrn-1, Y17G9B.2, cav-1, fbxb-57, pab-2, enee-1, C05D9.7, sys-1, F40G9.6, smc-5, suf-1, Y71F9AL.6, T24B8.4, hcp-6,
htz-1, T28C6.11, vit-1, fbxb-93, efn-2, Y51H7C.15, cutl-3, sws-1, spi-2, adal-1, Y46G5A.8, C35E7.5, mix-1, pole-4, lsy-2, T02C1.2, fbxb-88, W04C9.4, B0285.3, C06B8.7, C40A11.6, clec-1, tcl-2, ztf-11, F40F11.3,
T04D1.2, Y43F8B.7, knl-2, sop-2, sgo-1, T28C6.5, fbxb-67, tol-1, W04A8.1, Y54G9A.9, ppm-1.D, his-2, cya-1, lim-6, pis-1, ref-2, tiam-1, cdc-25.2, his-39, set-3, haf-6, C32B5.18, Y71F9AL.7, ltd-1, T27A1.2,
flh-3, let-418, C41D11.9, fbxb-108, T16A1.10, tsg-101, sas-5, his-24, fbxc-19, gcna-1, citk-1, F55C9.15, H35N09.2, fubl-1, F22B8.7, fbxb-78, zip-7, C03C10.5, sto-1, fkh-2, C48D1.1, cnd-1, F08D12.4, icp-1, spd-1,
rsa-1, ptrg-1, Y82E9BR.17, Y47H9C.8, EEED8.15, fbxb-102, spgt-1, dpy-28, cpf-1, aph-2, kin-10, C40A11.4, C30G12.6, fsn-1, cyk-4, Y37E3.30, H09G03.1, fbxb-63, F12E12.1, pole-2, aagr-3, C03C10.2, atz-1, capg-1, cutl-16,
cdh-3, rsd-6, cdt-1, gpa-9, F48E3.6, W10D9.1, Y47D3A.1, F15A4.2, eyg-1, C06E7.4, fbxb-37, skp-1, rba-1, R07E4.5, R04A9.9, K11G9.5, lsm-5, hsr-9, cdc-7, elks-1, metl-2, inpp-5K, npp-26, nish-1, C33D9.13,
B0222.10, Y17G9B.11, fbxb-107, bub-1, bath-10, fbxc-25, mis-12, T04H1.5, his-67, arl-5, sas-7, fbxb-111, fbxb-66, pph-6, his-72, hmg-1.1, kin-34, C49F5.6, let-23, C09G4.4, brd-1, srw-14, Y45G5AM.7, unc-33

Structure: ABplpapapa
embryonic cell
Identifier: WBbt:0005908
Parent terms: is a embryonic cell
